Imd signaling pathway (IMD)
Drosophila melanogaster, FlyBase signaling pathways

Identifier: FBgg0001194
Child terms with annotated genes: Imd signaling pathway core components (IMD-C) (19); Negative regulators of imd signaling pathway (IMD-N) (45); Positive regulators of imd signaling pathway (IMD-P) (19)

Imd signaling pathway core components (IMD-C) (19):
ben, bsk, Diap2, Dredd, eff, Fadd, foxo, hep, IKKbeta, imd, Jra, kay, key, PGRP-LC, PGRP-LE, Rel, Tab2, Tak1, Uev1A

Negative regulators of imd signaling pathway (IMD-N) (45):
asRNA:CR11538, bam, casp, CG17985, Charon, Cul1, CYLD, dnr1, Drice, flfl, His2Av, lncRNA:CR33942, lwr, mir-275, mir-277, mir-308, mir-310, mir-311, mir-312, mir-313, mir-317, mir-981, mir-9a, Myc, otu,
PGRP-LB, PGRP-LF, PGRP-SC1a, PGRP-SC1b, PGRP-SC2, pirk, Pp4-19C, PPP4R2r, puc, puf, scny, SH3PX1, SkpA, Slmap, slmb, Su(var)2-10, TM9SF2, TM9SF4, trbd, Usp2

Positive regulators of imd signaling pathway (IMD-P) (19):
UbcE2M, velo, NSD, dgrn, eIF3f1, CG4968, lola, CG8046, Parp1, LUBEL, Charon, sick, PGRP-LA, PGRP-SD, Ubc4, Traf6, akirin, Uba3, Rassf
